# retinoic acid receptor signaling pathway

Organism: Danio rerio
Source: FishEnrichr library Phenotype GeneRIF
Set type: genes linked to the term through PubMed papers that mention both

Genes (11):
- bmp16 (bone morphogenetic protein 16)
- 192346
- bmp4 (bone morphogenetic protein 4)
- tbx2a (T-box transcription factor 2a)
- sox9b (SRY-box transcription factor 9b)
- etv4 (ETS variant transcription factor 4)
- tbx2b (T-box transcription factor 2b)
- prune2 (prune homolog 2 with BCH domain)
- bmp2a (bone morphogenetic protein 2a)
- etv5a (ETS variant transcription factor 5a)
- bmp2b (bone morphogenetic protein 2b)
